Organism: Rattus norvegicus
Source: Rat Genome Database Pathway Ontology annotations
Evidence codes: ISO sequence orthology

Genes annotated directly: ISO from SMPDB (15):
- Abcc4 (ATP binding cassette subfamily C member 4)
- Slc28a2 (solute carrier family 28 member 2)
- Slc29a1 (solute carrier family 29 member 1)
- Ppat (phosphoribosyl pyrophosphate amidotransferase)
- Hprt1 (hypoxanthine phosphoribosyltransferase 1)
- Adk (adenosine kinase)
- Aox1 (aldehyde oxidase 1)
- Slc28a3 (solute carrier family 28 member 3)
- Rac1 (Rac family small GTPase 1)
- Gmps (guanosine monophosphate synthase)
- Slc29a2 (solute carrier family 29 member 2)
- Xdh (xanthine dehydrogenase)
- Tpmt (thiopurine S-methyltransferase)
- Abcc5 (ATP binding cassette subfamily C member 5)
- Impdh1 (inosine monophosphate dehydrogenase 1)

Pathway: mercaptopurine pharmacokinetics pathway
The pathway of processing - absorption, distribution, metabolism or elimination - of mercaptopurine. Genetic variations can result in changes in the availability of the drug.
Identifier: PW:0001943
Parent terms: is a mercaptopurine drug pathway
